Organism: Drosophila melanogaster
Source: Alliance of Genome Resources disease annotations
Evidence codes: IEA electronic annotation

Associated genes (2):
- Grip84 (Gamma-tubulin ring protein 84): implicated, CEA (P{GawB}Grip84<PG36>|Mi{ET1}t-Grip84<MB07394>) PMID:36078134; CEA (P{GawB}Grip84<PG36>) PMID:36078134 | implicated via orthology, IEA based on TUBGCP2 (Hsa)
- t-Grip84 (testis-specific gamma-tubulin ring protein 84): implicated, CEA (P{GawB}Grip84<PG36>|Mi{ET1}t-Grip84<MB07394>) PMID:36078134 | implicated via orthology, IEA based on TUBGCP2 (Hsa)

Disease: complex cortical dysplasia with other brain malformations 15
A cortical dysplasia with other brain malformation that is characterized by progressive microcephaly associated with abnormal facial features, hypotonia, and variable global developmental delay with impaired intellectual development and that has material basis in homozygous or compound heterozygous mutation in the TUBGCP2 gene on chromosome 10q26.
Identifier: DOID:0081266
Synonyms: CDCBM15; pachygyria, microcephaly, developmental delay, and dysmorphic facies, with or without seizures; PAMDDFS; TUBGCP2-related condition
Parent terms: is a lissencephaly; is a autosomal recessive disease; is a complex cortical dysplasia with other brain malformations; is a microcephaly; is a epilepsy; is a Facies; is a Developmental Disabilities
